GO term: heparan-alpha-glucosaminide N-acetyltransferase activity
Species: Canis lupus familiaris
Database: Gene Ontology annotations
Description: Catalysis of the reaction: alpha-D-glucosaminyl-[heparan sulfate](n) + acetyl-CoA = N-acetyl-alpha-D-glucosaminyl-[heparan sulfate](n) + CoA + H+.
Identifier: GO:0015019
Parent terms: is a N-acetyltransferase activity
Aspect: molecular function
Evidence codes: IBA biological aspect of ancestor

Genes annotated directly (1):
- HGSNAT (heparan-alpha-glucosaminide N-acetyltransferase): enables, IBA
